ABalapapapa
Caenorhabditis elegans, WormBase anatomy annotations

embryonic cell

Identifier: WBbt:0006575
Parent terms: is a embryonic cell

Genes expressed here (3):
- egl-18 (Putative transcription factor egl-18): WBPaper00004833
- elt-6 (Transcription factor elt-6): WBPaper00004833
- hcp-3 (Histone H3-like centromeric protein hcp-3): uncertain, WBPaper00005281

Genes expressed here: enriched, WBPaper00061340 (298):
aat-3 agr-1 AH9.3 amx-1 arcp-1 arl-13 arl-3 asp-4 ast-1 atgp-1 bam-2 bbs-1 bbs-2 bbs-4 bbs-5 bbs-8 bbs-9 C02B10.3 C03A7.2 C04A11.2 C05C12.1 C10A4.3 C13F10.6 C17C3.5 C23F12.4
C24H12.2 C27A2.8 C33A12.3 C33A12.4 C37H5.13 C43D7.8 C43H6.6 C44B11.6 C46F11.6 C48D1.1 C54E10.6 cank-26 cav-1 ccb-2 ccep-135 ccep-290 cdh-12 cdh-3 cdk-1 cec-1 cec-8 ceh-48 cest-19 cfap-20 che-10
che-11 che-13 che-2 clc-6 cle-1 cnt-2 crb-1 cya-1 cyb-1 D1081.6 daf-10 daf-19 daf-42 dgk-1 dhhc-11 dnj-25 dop-2 dro-1 drp-1 dyf-1 dyf-11 dyf-13 dyf-17 dyf-2 dyf-3
dyf-5 dyf-7 dyla-1 dylt-2 dzpr-1 E01G4.5 E01G6.2 egl-1 egl-43 egl-46 F01E11.3 F08C6.5 F08G2.4 F10A3.17 F11G11.4 F18G5.6 F19B10.13 F22E5.20 F26F12.3 F35D2.3 F36F2.8 F38B7.3 F41D9.2 F47B10.9 F48E3.6
F48E3.9 F53G12.4 F57A8.1 F57H12.5 F58A6.2 F58D2.2 F58D2.4 F58D2.5 F59B10.2 famh-161 fbxa-81 fbxb-100 fbxb-42 fbxb-43 fbxb-44 fbxb-45 fbxb-69 fbxb-70 fbxb-77 fkh-8 flwr-1 fmi-1 frm-2 fsn-1 gcy-33
gnrr-6 grd-1 grl-25 gsp-4 gtl-1 ham-1 hbl-1 her-1 hil-2 hil-3 hil-7 his-24 hlh-27 hlh-3 hmg-1.1 hmg-1.2 hmg-11 htz-1 hum-2 iars-2 icp-1 ife-1 ift-139 ift-20 ift-74
ift-81 ifta-1 ifta-2 ins-11 ins-3 ins-37 jbts-14 K01F9.2 K04F10.2 K07C11.10 K07F5.17 K08E7.6 K11G9.5 knl-2 kola-3 lat-1 lgc-20 lgl-1 lin-17 lipl-7 lmn-1 M01D1.12 M01H9.5 M199.2 madf-5
magu-2 mapk-15 math-34 mau-8 mbk-2 mec-12 mec-6 mel-11 mkk-4 mks-1 mks-3 mks-6 mksr-2 nape-2 nhr-183 nlg-1 nphp-1 nphp-4 npr-29 nssp-20 nssp-88 nud-1 ocr-4 oma-1 osm-1
osm-12 osm-5 osm-6 osta-1 pac-1 pcrg-1 plr-1 pqn-65 ptrn-1 R01H2.8 R05G6.5 R07E5.17 R11G1.2 rab-10 rab-28 ral-1 rege-1 rol-6 rpi-2 rsa-1 rsa-2 rsp-2 skr-19 sma-4 smrn-1
sox-3 str-109 str-81 swsn-9 syd-9 sym-3 sysm-1 T01B10.5 T02C1.2 T02G5.3 T04D3.5 T05B11.7 T05B4.13 T08G11.3 T09B4.5 T19D12.6 T23C6.4 T24B8.3 T28B8.1 talp-3 tbb-4 tbca-1 tbcb-1 tcl-2 tctn-1
tmem-107 tmem-17 tmem-189 tmem-218 tmem-231 tpxl-1 trh-1 ttc-37 ttm-5 tyr-1 ubc-17 ugt-50 unc-129 unc-75 unc-83 unc-84 vab-3 wdr-60 wrk-1 wrm-1 xbx-1 xbx-4 Y102A11A.9 Y17D7B.10 Y17D7C.6
Y17G9B.11 Y17G9B.8 Y22D7AL.4 Y27F2A.8 Y44E3A.1 Y45G5AM.7 Y47D7A.15 Y49A10A.2 Y50E8A.5 Y54E2A.10 Y54F10BM.9 Y62E10A.6 Y75B8A.18 ZC21.10 zchc-1A zif-1 ZK177.11 ZK287.1 ZK643.6 ZK682.7 ZK792.4 ZK930.6 ZK973.11
